# inner ear receptor cell differentiation

Organism: Danio rerio
Source: Gene Ontology annotations
Aspect: biological process
Evidence codes: IMP mutant phenotype

The process in which relatively unspecialized cells, acquire specialized structural and/or functional features of inner ear receptor cells. Inner ear receptor cells are mechanorecptors found in the inner ear responsible for transducing signals involved in balance and sensory perception of sound.

Genes annotated directly (3):
- dla (deltaA): acts upstream of or within, IMP PMID:10572043
- mib1 (MIB E3 ubiquitin protein ligase 1): acts upstream of or within, IMP PMID:10572043
- camk2g1 (calcium/calmodulin dependent protein kinase II gamma 1): acts upstream of or within, IMP PMID:23747599

Further genes annotated to more specific terms (34):
dlx3b tmc2a neurod1 tomt ush1ga vdrb jag1b pi4kb ush1c atp2b1a atoh1a atp11a fgf3 stat3 pacsin1b dlx4b myo6a sox2 cdh2 pdzd7b dctn2 tmem132e foxj1b lhfpl5a cops5
pax5 slc26a2 ift88 grxcr1a wars1 myo7aa lmx1bb clrn2 myo6b

Identifier: GO:0060113
Synonyms: inner ear hair cell differentiation
Parent terms: is a mechanoreceptor differentiation; part of inner ear development
Child terms with annotated genes: inner ear auditory receptor cell differentiation (19); vestibular receptor cell differentiation (3); inner ear receptor cell development (33); inner ear receptor cell fate commitment (3)
